# TLX1 (T cell leukemia homeobox 1)

Organism: Homo sapiens
Source: ChEA3 tissue library, cervix
Content: genes co-expressed with the factor in samples of this tissue

Co-expressed genes (300):
RP11-51L5.2, TERF1P3, RPS23P3, RP11-696L21.2, TERF1P4, TERF1P1, RP11-310A13.2, AP000641.1, CTD-2651B20.2, RPL35AP19, UBE3AP2, RP11-112N19.1, HMGB1P29, RPS17P13, RP11-297B17.2, RP11-235D19.2, NRBF2P1, RP11-478B9.2, RP11-781E19.1, RP11-7G12.1, AC093166.1, RPS3AP35, AP000343.1, RP1-228H13.2, RP11-478H16.1,
RP11-701I24.1, RP11-147K6.1, ARPC3P2, RP11-366M4.1, RPL21P12, RP11-288G3.3, CHORDC2P, RPL35AP26, UBA52P3, ZNF723, RPL17P25, RP11-757G14.3, RP1-313L4.4, RPS3AP4, AC013429.4, FAM120A2P, RPL21P133, TRAV27, HNRNPCP8, RPL21P17, YWHAZP2, ASB15, RP11-32B5.1, RP11-543B16.1, RP13-383K5.4,
CTD-2370N5.3, RP11-333A23.2, ZNF728, RPLP1P13, RPL5P5, RPL7P12, RP11-69M1.3, RP11-864J10.2, TRGV8, RP11-395C3.1, ZNF534, RPS8P10, HMGB2P1, RPL10L, SLC7A13, RP11-1109M24.13, RPL8P2, RP11-983G14.3, RPL7AP58, RP11-311P8.2, NDUFB5P1, RPL13P2, RP11-80I15.1, NPM1P12, CYTL1,
RPS15AP1, NPM1P21, MTATP8P1, RP5-1107A17.2, RPL19P20, AC093107.7, HSPD1P5, RPL37P23, CENPCP1, RHOXF2, TREX2, GABRA1, FRG2B, AC007365.4, GPR26, TRIM63, COX20P1, PON1, SLC67A1-AS, AP1B1P1, ZNF613, SNX29P1, RP11-729L2.2, DEGS2, RP11-62E14.2,
RP11-39C10.1, AC007969.5, HMGN2P6, RPL12P16, RPL34P6, KRABD1, AP000568.2, RPL13AP3, RPL30P5, RP11-120J4.1, RPS6P16, YWHAZP5, ZNF559-ZNF177, HSPD1P1, RPL4P3, KRT18P59, CTD-2510F5.6, RP11-52B19.1, RP11-296A18.5, AC074117.13, WNK3, NECAB2, C16orf86, ADAM3A, HNRNPA1P35,
TPM3P7, FCGR1CP, OOEP, AIRE, RPS15P5, RP4-641G12.4, RPS15AP25, MYL6P1, RPL34P31, RPL7AP11, CBLN2, RP11-629B11.4, RP11-288E14.2, RPL5P1, TREM2, MTCO3P21, ADGRE1, CLDN16, RP11-591L14.1, SRRM1P3, RPL9P28, AC006335.11, SHCBP1L, THUMPD2, SPINK2,
PPIAL4F, RASSF4, RP3-417G15.1, SEPTIN7P7, MTCO1P24, BTN2A3P, RPL34P21, RP11-832N8.1, RPL26P35, RP11-163E9.2, RNF111, RP11-313P13.4, RPS19P1, RNASE1, ACOX3, RP11-264F23.1, RP11-275F13.3, TIMM8B, RP11-157L10.1, RPL21P129, RP11-389O22.4, RPS24P6, C12orf71, TERF1, RPS10P28,
PROCA1, RPL36AP26, ASPHD2, AF224669.3, CNTD1, MTND6P4, ZHX1-C8orf76, PTMAP4, RBP7, MERTK, IBSP, RP11-668G10.2, AC008753.3, PIPSL, RP11-85G20.1, RNF25, RP11-460N11.2, FRG2, BAGE2, RP11-1072N2.2, MSNP1, RNF103-CHMP3, RPL13AP6, RPS4XP1, C19orf38,
AC007383.6, RPL5P8, AC068657.2, HLA-DQB1, DENND1C, GCSAML, TERF1P5, RP11-690D19.1, RPL21P66, RP11-571F15.3, RP3-507I15.1, AC009302.2, SCG5, RPS7P4, ZNF117, FMO1, RPL21P71, RP11-229A12.2, VENTXP4, DYNLT2B, TNFRSF17, RNF175, RPL26P37, RPL17-C18orf32, ST3GAL5,
APH1B, RP11-567M21.3, IARS2P1, RPL21P103, RP11-824M15.3, TRIM62, RP11-302I18.1, RP1-34B20.4, L3MBTL4, LPAL2, RP11-529H20.3, RP11-685B14.1, RPL7AP10, LRRK2, RPL35AP35, RPS4XP11, GAB3, UBE3D, NANOGNB, DLEU7, FES, RP5-988G15.1, SULT1E1, DRC7, NALF1,
RP11-864G5.1, TUBAP2, RP11-347H15.5, UBA52P7, CTD-2248H3.1, ELMOD2, NPM1P22, RP5-961K14.2, SPI1, ZNF90P1, CASP1P2, MORN2, RP11-465N4.2, SLC26A3, MT3, RP11-382A20.1, PHAF1, TCHP, ARHGAP10, RP11-1217F2.1, VSTM1, IL36R, S1PR2, NACA4P, CFAP68,
ZIK1, HLA-DRB5, RPL35P5, GABRA2, NLRC4, ZNF486, TBX4, RP5-1174J21.2, RNF34, AC096664.1, F2RL2, PPP1R7, AL023875.1, H3-5, RP11-118H4.1, ANAPC11, YWHAEP5, RP5-867C24.1, HPN, AC010677.5, HRH4, GS1-21A4.2, RP11-529K1.3, SAXO2, NDUFB6
